# tertiary granule membrane

Organism: Homo sapiens
Source: Gene Ontology annotations
Aspect: cellular component
Evidence codes: IDA direct assay; IEA electronic annotation; TAS traceable author statement

The lipid bilayer surrounding a tertiary granule.

Genes annotated directly (3):
- VAMP1 (vesicle associated membrane protein 1): located in, IDA (part of neutrophil) PMID:11391393
- SLC11A1 (solute carrier family 11 member 1): located in, IDA PMID:12070036; TAS
- CD177 (CD177 molecule): located in, IDA PMID:18462208; TAS

Genes annotated directly: located in, TAS (64):
- LILRB2 (leukocyte immunoglobulin like receptor B2)
- DYNLL1 (dynein light chain LC8-type 1)
- STOM (stomatin)
- MCEMP1 (mast cell expressed membrane protein 1)
- CD33 (CD33 molecule)
- CLEC5A (C-type lectin domain containing 5A)
- ADAM10 (ADAM metallopeptidase domain 10)
- CLEC4C (C-type lectin domain family 4 member C)
- LAMTOR2 (late endosomal/lysosomal adaptor, MAPK and MTOR activator 2)
- CD300A (CD300a molecule)
- ITGB2 (integrin subunit beta 2)
- SVIP (small VCP interacting protein)
- CHRNB4 (cholinergic receptor nicotinic beta 4 subunit)
- TMEM63A (transmembrane protein 63A)
- GPR84 (G protein-coupled receptor 84)
- LAIR1 (leukocyte associated immunoglobulin like receptor 1)
- CEACAM1 (CEA cell adhesion molecule 1)
- PTAFR (platelet activating factor receptor)
- ANO6 (anoctamin 6)
- FPR2 (formyl peptide receptor 2)
- TMC6 (transmembrane channel like 6)
- NRAS (NRAS proto-oncogene, GTPase)
- CYBA (cytochrome b-245 alpha chain)
- TARM1 (T cell-interacting, activating receptor on myeloid cells 1)
- RAB14 (RAB14, member RAS oncogene family)
- UBR4 (ubiquitin protein ligase E3 component n-recognin 4)
- LAMTOR3 (late endosomal/lysosomal adaptor, MAPK and MTOR activator 3)
- ATP11A (ATPase phospholipid transporting 11A)
- COPB1 (coat protein complex I subunit beta 1)
- FRMPD3 (FERM and PDZ domain containing 3)
- SIRPA (signal regulatory protein alpha)
- VAMP8 (vesicle associated membrane protein 8)
- PLD1 (phospholipase D1)
- CD93 (CD93 molecule)
- CLEC12A (C-type lectin domain family 12 member A)
- HGSNAT (heparan-alpha-glucosaminide N-acetyltransferase)
- PTPRB (protein tyrosine phosphatase receptor type B)
- CYBB (cytochrome b-245 beta chain)
- CLEC4D (C-type lectin domain family 4 member D)
- STBD1 (starch binding domain 1)
- CD47 (CD47 molecule)
- PLAU (plasminogen activator, urokinase)
- CD53 (CD53 molecule)
- MGAM (maltase-glucoamylase)
- NBEAL2 (neurobeachin like 2)
- CYSTM1 (cysteine rich transmembrane module containing 1)
- RAP2B (RAP2B, member of RAS oncogene family)
- TRPM2 (transient receptor potential cation channel subfamily M member 2)
- KCNAB2 (potassium voltage-gated channel subfamily A regulatory beta subunit 2)
- ATP6V0C (ATPase H+ transporting V0 subunit c)
- ATP8B4 (ATPase phospholipid transporting 8B4 (putative))
- OLR1 (oxidized low density lipoprotein receptor 1)
- TSPAN14 (tetraspanin 14)
- ATP6AP2 (ATPase H+ transporting accessory protein 2)
- CD59 (CD59 molecule (CD59 blood group))
- RAP2C (RAP2C, member of RAS oncogene family)
- SERPINB6 (serpin family B member 6)
- FCAR (Fc alpha receptor)
- GAA (alpha glucosidase)
- ADAM8 (ADAM metallopeptidase domain 8)
- CEACAM8 (CEA cell adhesion molecule 8)
- SLC2A3 (solute carrier family 2 member 3)
- FCER1G (Fc epsilon receptor Ig)
- LILRA3 (leukocyte immunoglobulin like receptor A3)

Genes annotated directly: located in, TAS; IEA (6):
ITGAM, ITGAX, SIGLEC14, SIGLEC5, SNAP23, SNAP25

Identifier: GO:0070821
Parent terms: is a secretory granule membrane; part of tertiary granule
